# restrictive lung disease

Organism: Homo sapiens
Source: Harmonizome dataset HPO Gene-Disease Associations
Set type: phenotype
Association: gene-phenotype associations by mapping disease genes to disease phenotypes
Measurement: association by data aggregation

Genes (40):
PTPN22, CTLA4, TNFRSF13B, SELENON, DKC1, SLC34A2, HLA-B, MEGF10, NFKB2, DDR2, PRKCD, PRTN3, HPS1, TSC2, SLC12A6, MESP2, HLA-DPB1, GALNS, GBA1, CD81, TNFRSF13C, DNASE1L3, NLRP3, SCARB2, CD19,
ACP5, TNFSF12, CSF2RA, GLB1, PIEZO2, SGCG, FKRP, STAC3, FLNB, CR2, COL2A1, ICOS, LRBA, MS4A1, TSC1

Link: http://compbio.charite.de/hpoweb/showterm?id=HP:0002091
